Disease: Hermansky-Pudlak syndrome 2
Species: Drosophila melanogaster
Database: Alliance of Genome Resources disease annotations
Description: A Hermansky-Pudlak syndrome that has material basis in homozygous or compound heterozygous mutation in the gene encoding the beta-3A subunit of the AP3 complex (AP3B1) on chromosome 5q14.1.
Identifier: DOID:0060540
Synonyms: Hermansky-Pudlak syndrome with neutropenia; HPS2; Platelet defects and oculocutaneous albinism
Parent terms: is a Hermansky-Pudlak syndrome
Evidence codes: IEA electronic annotation

Associated genes (2):
- g (garnet): implicated via orthology, IEA based on Ap3d1 (Mmu)
- rb (ruby): implicated via orthology, IEA based on AP3B1 (Hsa), Ap3b1 (Mmu)
